Organism: Homo sapiens
Source: Harmonizome dataset Rummagene Transcription Factor Associations 2026
Set type: transcription factor
Association: gene-transcription factor associations from automated text-mining of biomedical literature
Measurement: association by text-mining

Genes (105):
ABO, ACE, ACYP1, ADAM15, ADAMTSL4, AHSP, ALPI, AMY2A, AMY2B, ANGPTL3, APOL1, BCAM, C1QTNF9, CA1, CCL18, CD1C, CD209, CD244, CD36, CD58, CD70, CDH17, CDH5, CELSR2, CFHR5,
CLEC1A, CLEC4M, CNTN5, CPM, CPVL, CTRC, CUZD1, ECM1, ENG, EPHA4, F11, F12, F7, FAM3D, FCGR3B, FCN1, FCRL1, FCRL6, FCRLB, GALNT2, GC, GDF2, GFRAL, GGT1, GGT5,
GP2, GRN, HBQ1, HBZ, HDGF, ICAM2, IL33R, IL34, IL6R, KLKB1, LGALS3BP, LILRB5, LPA, LPL, LRPAP1, MUC2, NADK, NOTCH1, NPY, OCLN, PCDH17, PCSK9, PEAR1, PECAM1, PMVK,
PNLIP, PNLIPRP2, PON3, PRND, PROC, PROCR, PTPRM, PYDC1, REG4, ROBO4, S100A4, SELE, SERPINA5, SERPIND1, SERPINI1, SERPINI2, SLAMF7, SLAMF8, SMPDL3A, SORD, SORT1, TCN1, TEK, TF, TIE1,
TIMD4, TNFSF13, TPMT, TPP1, WFIKKN1

Gene set: PMC11527441-jci-134-181802-s027.xlsx-ST12-Assay_KLF6
Study: PMC11527441
